Organism: Homo sapiens
Source: Enrichr library Orphanet Augmented 2021
Set type: genes associated with a disease
Resource: http://www.orphadata.org/

Genes (101):
- SCEL (sciellin)
- FERMT1 (FERM domain containing kindlin 1)
- LGALS7B (galectin 7B)
- SERPINB7 (serpin family B member 7)
- GPRC5A (G protein-coupled receptor class C group 5 member A)
- TACSTD2 (tumor associated calcium signal transducer 2)
- RNASE7 (ribonuclease A family member 7)
- S100A2 (S100 calcium binding protein A2)
- PRSS8 (serine protease 8)
- LAMA3 (laminin subunit alpha 3)
- CDCP1 (CUB domain containing protein 1)
- INAVA (innate immunity activator)
- KLK8 (kallikrein related peptidase 8)
- GPR15LG (G protein-coupled receptor 15 ligand)
- EHF (ETS homologous factor)
- ADGRF4 (adhesion G protein-coupled receptor F4)
- XDH (xanthine dehydrogenase)
- CBLC (Cbl proto-oncogene C)
- SPRR1B (small proline rich protein 1B)
- MALL (mal, T cell differentiation protein like)
- RAB25 (RAB25, member RAS oncogene family)
- SH3RF2 (SH3 domain containing ring finger 2)
- CDSN (corneodesmosin)
- ITGA3 (integrin subunit alpha 3)
- DSG3 (desmoglein 3)
- TRIM29 (tripartite motif containing 29)
- KRT14 (keratin 14)
- KRT5 (keratin 5)
- ANXA8L1 (annexin A8 like 1)
- TSPAN1 (tetraspanin 1)
- ESRP1 (epithelial splicing regulatory protein 1)
- FGFBP1 (fibroblast growth factor binding protein 1)
- IL22RA1 (interleukin 22 receptor subunit alpha 1)
- S100A14 (S100 calcium binding protein A14)
- ATP2C2 (ATPase secretory pathway Ca2+ transporting 2)
- DSC3 (desmocollin 3)
- LY6D (lymphocyte antigen 6 family member D)
- DUOXA1 (dual oxidase maturation factor 1)
- SPRR1A (small proline rich protein 1A)
- CLCA2 (chloride channel accessory 2)
- ITGA6 (integrin subunit alpha 6)
- KRT17 (keratin 17)
- ITGA2 (integrin subunit alpha 2)
- KLF5 (KLF transcription factor 5)
- LAMC2 (laminin subunit gamma 2)
- IRF6 (interferon regulatory factor 6)
- GJB5 (gap junction protein beta 5)
- POF1B (POF1B actin binding protein)
- LCN2 (lipocalin 2)
- ITGB6 (integrin subunit beta 6)
- ITGB4 (integrin subunit beta 4)
- KRT15 (keratin 15)
- EVPL (envoplakin)
- GPR87 (G protein-coupled receptor 87)
- KRT6B (keratin 6B)
- PKP1 (plakophilin 1)
- CALML3 (calmodulin like 3)
- PKP3 (plakophilin 3)
- C19orf33 (chromosome 19 open reading frame 33)
- KRT6C (keratin 6C)
- PLEK2 (pleckstrin 2)
- SDR16C5 (short chain dehydrogenase/reductase family 16C member 5)
- KRT16P6 (keratin 16 pseudogene 6)
- SCNN1A (sodium channel epithelial 1 subunit alpha)
- GJB3 (gap junction protein beta 3)
- RAET1L (retinoic acid early transcript 1L)
- SERPINB13 (serpin family B member 13)
- B3GNT3 (UDP-GlcNAc:betaGal beta-1,3-N-acetylglucosaminyltransferase 3)
- ANXA8 (annexin A8)
- TINAGL1 (tubulointerstitial nephritis antigen like 1)
- WFDC5 (WAP four-disulfide core domain 5)
- PROM2 (prominin 2)
- SACK1B (scaffolding CK1 anchoring protein B)
- C1orf116 (chromosome 1 open reading frame 116)
- IVL (involucrin)
- LAD1 (ladinin 1)
- CRYBG2 (crystallin beta-gamma domain containing 2)
- LAMB3 (laminin subunit beta 3)
- COL17A1 (collagen type XVII alpha 1 chain)
- C6orf132 (chromosome 6 open reading frame 132)
- KRT16 (keratin 16)
- LGALS7 (galectin 7)
- SERPINB3 (serpin family B member 3)
- SERPINB5 (serpin family B member 5)
- SYT8 (synaptotagmin 8)
- GJB4 (gap junction protein beta 4)
- KLK5 (kallikrein related peptidase 5)
- ARL14 (ARF like GTPase 14)
- SFN (stratifin)
- OVOL1 (ovo like transcriptional repressor 1)
- CLCA4 (chloride channel accessory 4)
- PSORS1C1 (psoriasis susceptibility 1 candidate 1)
- CLDN4 (claudin 4)
- KLK10 (kallikrein related peptidase 10)
- MST1R (macrophage stimulating 1 receptor)
- PADI1 (peptidyl arginine deiminase 1)
- CEACAM6 (CEA cell adhesion molecule 6)
- FXYD3 (FXYD domain containing ion transport regulator 3)
- KRT6A (keratin 6A)
- GRHL3 (grainyhead like transcription factor 3)
- TNS4 (tensin 4)

Set: Late-onset junctional epidermolysis bullosa ORPHA:79406
